Organism: Homo sapiens
Source: Rat Genome Database disease ontology annotations
Evidence codes: IAGP association of genotype and phenotype; ISS sequence or structural similarity

Genes annotated directly (4):
- RFX5 (regulatory factor X5): IAGP from ClinVar; IAGP from ClinVar PMID:10079298; IAGP from ClinVar PMID:10395672; 5 more
- RFXANK (regulatory factor X associated ankyrin containing protein): IAGP from ClinVar; IAGP from ClinVar PMID:10803838; IAGP from ClinVar PMID:17576681; 3 more
- RFXAP (regulatory factor X associated protein): IAGP from ClinVar; IAGP from ClinVar PMID:12498778; IAGP from ClinVar PMID:16199547; 4 more
- CIITA: IAGP from ClinVar; IAGP from ClinVar PMID:11704716; IAGP from ClinVar PMID:11862382; 13 more | severity, IAGP PMID:11466404

Further genes annotated to more specific terms (2):
ALDH4A1, PIBF1

Disease: MHC class II deficiency
A severe combined immunodeficiency that is characterized by deficiency of MHC class II molecules that causes lack of immune protection against bacteria, viruses, and fungi and thus causes early death in childhood, and has material basis in autosomal recessive inheritance of mutation in the CIITA, RFX5, RFXANK, and RFXAP genes.
Identifier: DOID:5812
Synonyms: BLS
Parent terms: is a severe combined immunodeficiency
Child terms with annotated genes: MHC CLASS II DEFICIENCY 4 (1); MHC CLASS II DEFICIENCY 3 (2); MHC CLASS II DEFICIENCY 2 (1); MHC CLASS II DEFICIENCY 1 (6); MHC CLASS II DEFICIENCY 5 (1)
